Set: gamma-secretase complex
Species: Homo sapiens
Database: Enrichr library Jensen COMPARTMENTS
Set type: proteins located in a subcellular compartment
Resource: http://compartments.jensenlab.org/

Genes (278):
RELN, HSA-MIR-455-5P, NT5C1A, H4C2, SORCS2, FRMD4A, SORCS1, MME, SPINK4, RBPJ, BDNF, APBB3, ADAM17, PMAIP1, CFD, H4C6, FOXN4, CTF1, TNFSF11, PRTG, PSENEN, NGF, MAPK8IP1, BCL2L1, ALOX5,
TMEM147, CREB1, FURIN, PROM1, PCDH12, SNAI2, TREM2, TRAF6, ALLC, SEZ6L2, ITM2B, CDH5, FAM3C, HEY2, CRB2, RER1, SNX12, REG3G, RAB5A, EGF, LRP8, DOCK3, LMO1, CDK5, PSEN2,
SNX27, DTX1, AKT1, APLP1, CD8A, GPS1, CD74, EPHA4, H4C8, KCNIP4, LINGO1, CUTA, GFAP, KIRREL2, FBXW7, QPCT, SPPL2A, ABCA7, LRP1, SPEN, TFCP2, GSAP, ORMDL1, EGFL7, H4C1,
VPS35, NCSTN, LINGO3, CT83, ADAM10, NRDC, CDH2, PSEN1, KDR, MSX2, CD4, H4C5, ATP9A, APOE, NOTCH1, LRRTM3, MMP9, EPCAM, NGFR, LRP1B, APBA3, PCDH11X, CEBPZ, MS4A6A, HEYL,
NES, SNX32, BSG, TMEM102, SELENOM, APCDD1, LRP11, EPHB2, CTNND2, MAPT, CYP3A4, KCNIP3, ADAM19, DTX4, H4C3, POFUT1, CHD3, HM13, ICAM5, LFNG, MUC2, KRTCAP2, NOMO2, FLT1, HES6,
APP, TGFB1, LRRN3, JAG2, APBA2, HSA-LET-7A-5P, CYP46A1, SHH, NUMB, IL6, H4C14, CDH17, EGFR, NEUROG3, LDLR, TNF, ZDHHC12, WWC2, LMO2, HSA-MIR-339-5P, PTEN, EPHB4, NRG1, TMED10, PRNP,
APBB1, KLF4, LGR5, APH1B, SRC, AMN1, ACHE, H4C16, FRMD1, UBQLN1, PTK7, MYC, TBR1, DCLK1, NRARP, HES4, GPNMB, GGA1, SORCS3, LGALS4, ST6GAL1, LINGO2, H4C15, SOX2, APBA1,
ERBB2, H4C9, SPPL3, SPPL2C, OMA1, HMX2, GSK3B, ABCA2, CASP3, PSMG1, BACE2, DHCR24, H4C12, IL1B, TLX3, ERBB4, MAPK8, KAT5, IDE, CNTN2, APH1A, FAM184B, JAG1, NTRK1, DLL1,
GPR3, RFNG, APBB2, HES7, ZMYM5, DLL3, MAML1, BCHE, ADAM9, NCLN, DLL4, H4C7, PTPRK, USP25, INS, FGF2, MTOR, LRP2, CMTR2, APEH, DDIAS, DLK2, TAL1, DLK1, TP53,
ATOH1, SNAI1, MFNG, CTNNB1, PPARG, TSPAN5, ZDHHC15, CTSB, H4C13, NOTCH4, ZDHHC13, STAT3, GFI1, CD82, NOTCH3, SRRT, CD34, CPA5, NOTCH2, H4C11, HES5, H4C4, HES1, CLSTN3, SIRT1,
CTSD, HEY1, NOMO3, CDSN, PIANP, PAFAH1B2, TSPAN6, SORL1, PRIMA1, TLX1, PICALM, TBX21, MAB21L3, TSPAN3, PAFAH1B3, PREP, CD44, APMAP, APLP2, ORMDL2, EFNB2, BACE1, CDH1, CCND1, ALDH1A1,
OCIAD2, VEGFA, NOMO1
